# structural constituent of myelin sheath

Organism: Mus musculus
Source: Gene Ontology annotations
Aspect: molecular function
Evidence codes: IBA biological aspect of ancestor; IDA direct assay; IEA electronic annotation; ISO sequence orthology; ISS sequence or structural similarity

The action of a molecule that contributes to the structural integrity of the myelin sheath of a nerve.

Genes annotated directly (5):
- Mal (myelin and lymphocyte protein, T cell differentiation protein): enables, IBA; ISO; IEA
- Mbp (myelin basic protein): enables, IEA; ISO
- Mobp (myelin-associated oligodendrocytic basic protein): enables, IDA PMID:10077700; ISO
- Ncmap (noncompact myelin associated protein): enables, IEA; ISS; IBA; ISO
- Plp1 (proteolipid protein (myelin) 1): enables, IBA; ISO

Genes annotated directly: enables, IBA (6):
Mall, Marveld1, Pllp, Cmtm8, Mal2, Gpm6b

Identifier: GO:0019911
Parent terms: is a structural molecule activity
